Phenotype: long mitotic kinetochore microtubules with kinetochore at tip of nuclear envelope protrusion
Species: Schizosaccharomyces pombe
Database: PomBase single-locus phenotype annotations
Description: A physical cellular phenotype observed in the vegetative growth phase of the life cycle in which cells form mitotic spindle microtubules that are longer than normal, and the protruding kinetochore microtubules are surrounded by an extension of the nuclear envelope, with the kinetochore-attached end at the distal tip of the protrusion.
Identifier: FYPO:0006044
Synonyms: elongated mitotic kinetochore microtubules with kinetochore at tip of nuclear envelope protrusion; elongated mitotic kinetochore microtubules with kinetochore at tip of nuclear envelope protrusion during M-phase; long mitotic kinetochore microtubules with kinetochore at tip of nuclear envelope protrusion during vegetative growth; long mitotic spindle microtubules with nuclear envelope protrusion from the kinetochore attached end of the microtubule; nuclear envelope protrusion with long mitotic kinetochore microtubules and kinetochore at tip of nuclear envelope protrusion
Parent terms: is a long microtubules; is a long mitotic spindle; is a nuclear envelope protrusion present during mitosis

Genes whose perturbation gives this phenotype (1):
- klp6 (kinesin-8 family plus-end directed microtubule motor Klp6): klp6delta (deletion, microscopy) PMID:27146110
